GO term: termination of RNA polymerase I transcription
Species: Schizosaccharomyces pombe
Database: Gene Ontology annotations
Description: A transcription termination process that completes the production of a ribosomal RNA transcript. RNAP I termination requires binding of a terminator protein to specific sequences downstream of the transcription unit.
Identifier: GO:0006363
Synonyms: RNA polymerase I transcription termination; transcription termination from Pol I promoter; transcription termination from RNA polymerase I promoter
Parent terms: is a DNA-templated transcription termination; part of transcription by RNA polymerase I
Aspect: biological process
Evidence codes: IBA biological aspect of ancestor; IDA direct assay; IEA electronic annotation; IGI genetic interaction; IMP mutant phenotype; ISO sequence orthology

Genes annotated directly (15):
- rpb6 (DNA-directed RNA polymerase subunit Rpb6): involved in, IDA PMID:33536435; IEA
- rpb10 (DNA-directed RNA polymerase subunit Rpb10): involved in, IDA PMID:33536435
- rpa2 (DNA-directed RNA polymerase I core subunit Rpa2): involved in, IDA PMID:33536435; IEA
- rpc40 (DNA-directed RNA polymerase I and III subunit Rpc40): involved in, IDA PMID:33536435; IEA
- rpb5 (DNA-directed RNA polymerase subunit Rpb5): involved in, IDA PMID:33536435; IEA
- rpb8 (DNA-directed RNA polymerase subunit Rpb8): involved in, IDA PMID:33536435
- reb1 (RNA polymerase I transcription termination factor/ RNA polymerase II transcription factor Reb1): involved in, IDA PMID:27035982; IMP PMID:9016645
- nuc1 (DNA-directed RNA polymerase I core subunit Nuc1): involved in, IDA PMID:33536435; IEA
- rpc19 (DNA-directed RNA polymerase I and III subunit Rpc19): involved in, IDA PMID:33536435
- eta2 (RNA polymerase I termination factor, Myb family Eta2): involved in, ISO
- rpa12 (DNA-directed RNA polymerase I core subunit Rpa12): involved in, IGI with SGD:S000003824 PMID:11254133; IDA PMID:33536435; IBA
- rpa43 (DNA-directed RNA polymerase I subunit Rpa43): involved in, IDA PMID:33536435; IEA
- rpc10 (DNA-directed RNA polymerase subunit Rpc10): involved in, IDA PMID:33536435
- ker1 (DNA-directed RNA polymerase I complex subunit Ker1): involved in, IDA PMID:33536435
- dcr1 (dicer): involved in, IMP PMID:25417108

Complexes and other annotated entities (1):
- DNA-directed RNA polymerase I complex: involved in, IDA PMID:33536435
